# Hookworm Infections

Organism: Homo sapiens
Source: DisGeNET, all sources
Class: Disease or Syndrome

Score below 0.1, mostly text-mined (13):
BACE1, CHIT1, NR5A1, HLA-DRB1, HLA-G, HSF1, IL1A, IL1B, POR, RNASE3, TFF2, SH3KBP1, IL33

UMLS: C0019911
